Set: PMC6376270 F5
Species: Homo sapiens
Database: Enrichr library PFOCR Pathways 2023
Study: PMC6376270
Set type: genes read from a pathway figure of a published paper
Resource: https://pfocr.wikipathways.org/

Genes (32):
LYN LBP LTA TRAF6 TRIM25 CXCL2 ATM XIAP BTK TRAF3 PTS TIRAP LCK LAT TNFRSF11A PTGS2 LTB NLK BCR TRADD TRAF2 GADD45B MYD88 SYK BIK
EGF CD40 BLNK NGF TLR4 CD14 CXCL1
